Organism: Homo sapiens
Source: DisGeNET, all sources
Class: Disease or Syndrome

Score 0.1 to 0.3 (1):
- HOXD13 (homeobox D13)

Score below 0.1, mostly text-mined (22):
- LRRK2 (leucine rich repeat kinase 2)
- STS (steroid sulfatase)
- ARSD (arylsulfatase D)
- COL2A1 (collagen type II alpha 1 chain)
- DSC1 (desmocollin 1)
- FBLN1 (fibulin 1)
- GALC (galactosylceramidase)
- HOXA13 (homeobox A13)
- HOXD@ (homeobox D cluster)
- KRT7 (keratin 7)
- LAMP2 (lysosome associated membrane protein 2)
- MTHFR (methylenetetrahydrofolate reductase)
- SI (sucrase-isomaltase)
- SNCA (synuclein alpha)
- TAL1 (TAL bHLH transcription factor 1, erythroid differentiation factor)
- PLA2G6 (phospholipase A2 group VI)
- MGAM (maltase-glucoamylase)
- RIMS2 (regulating synaptic membrane exocytosis 2)
- PYCARD (PYD and CARD domain containing)
- SCLY (selenocysteine lyase)
- EVX2 (even-skipped homeobox 2)
- SPD3 (Synpolydactyly 3)

Disease: Symphysis Pubis Dysfunction
UMLS: C2609259
